# mannose-1-phosphate guanylyltransferase (GTP) activity

Organism: Aspergillus nidulans FGSC A4
Source: Gene Ontology annotations
Aspect: molecular function
Evidence codes: IBA biological aspect of ancestor; IEA electronic annotation

Catalysis of the reaction: alpha-D-mannose 1-phosphate + GTP = diphosphate + GDP-alpha-D-mannose.

Genes annotated directly (2):
- mpg1: enables, IBA; IEA
- ANIA_01911 (mannose-1-phosphate guanylyltransferase): enables, IEA

Identifier: GO:0004475
Synonyms: GTP:mannose-1-phosphate guanylyltransferase activity
Parent terms: is a guanylyltransferase activity
